Therapeutic Target Database, literature-reported target

Drugs by highest clinical status
Investigative: PMID25719566C7 (inhibitor); PMID25719566C1 (inhibitor); BAZ2-ICR (inhibitor); GSK2801 (inhibitor)

Function: May play a role in transcriptional regulation interacting with ISWI.
Synonyms: hWALp4; KIAA1476; Bromodomain adjacent to zinc finger domain protein 2B
Gene: BAZ2B
Target: Bromodomain adjacent to zinc finger 2B (BAZ2B)
